# Juvenile sialidosis type 2

Organism: Homo sapiens
Source: Orphanet rare diseases and associated genes

Associated genes (1):
- NEU1 (neuraminidase 1): disease-causing germline mutation(s), PMID:19568825

Identifier: ORPHA:93399
Parent terms: is a Sialidosis type 2
